Gene list: leukoplakia, oral
Species: Homo sapiens
Database: Harmonizome dataset GAD Gene-Disease Associations
Set type: disease
Association: gene-disease associations curated from genetic association studies
Measurement: genetic association by data aggregation from genome-wide association and other genetic association studies

Genes (7):
CCND1, CYP1A1, CYP2E1, GSTM1, GSTP1, GSTT1, XRCC1
